Disease: bile duct carcinoma
Species: Saccharomyces cerevisiae S288C
Database: Alliance of Genome Resources disease annotations
Description: A bile duct cancer that has material basis in abnormally proliferating cells derives from epithelial cells.
Identifier: DOID:4897
Parent terms: is a carcinoma; is a bile duct cancer
Child terms with annotated genes: bile duct adenocarcinoma (30)
Evidence codes: IEA electronic annotation

Associated genes (1):
- MUP1 (Mup1p): marker via orthology, IEA based on SLC7A5 (Hsa)

Further genes annotated to more specific terms (29):
BOR1, CMP2, CNA1, CPR1, CPR3, CRM1, CTF4, CYC1, CYC7, GAT1, GZF3, HDA1, HSC82, HSP82, IDP1, IDP2, IDP3, MET12, MET13, MGT1, OGG1, OSH2, OSH3, RSC1, RSC2,
SWH1, TEP1, VPS30, YCF1
